Gene set: protein dephosphorylation (GO:0006470)
Species: Caenorhabditis elegans
Database: WormEnrichr library GO Biological Process 2018
Set type: genes annotated to a Gene Ontology biological process

Genes (33):
- soc-2 (Leucine-rich repeat protein soc-2)
- cdc-14 (Tyrosine-protein phosphatase cdc-14)
- eya-1 (Protein phosphatase eya-1)
- sur-6 (Serine/threonine-protein phosphatase 2A regulatory subunit sur-6)
- dep-1 (Receptor-type tyrosine-protein phosphatase dep-1)
- daf-18 (Phosphatidylinositol 3,4,5-trisphosphate 3-phosphatase and dual-specificity protein phosphatase daf-18)
- F43B10.1 (EF-hand domain-containing protein)
- F13D11.3 (Protein-tyrosine-phosphatase)
- gsp-2 (Serine/threonine-protein phosphatase PP1-beta)
- lhpp-1 (Phospholysine phosphohistidine inorganic pyrophosphate phosphatase)
- F26A3.4 (Protein-tyrosine-phosphatase)
- ppfr-2 (Protein Phosphatase Four Regulatory subunit)
- pgam-5 (Serine/threonine-protein phosphatase Pgam5, mitochondrial)
- phip-1 (Sex-regulated protein janus-B)
- ogt-1 (UDP-N-acetylglucosamine--peptide N-acetylglucosaminyltransferase;protein O-GlcNAc transferase)
- lip-1 (Dual specificity protein phosphatase lip-1)
- cnep-1 (CTD nuclear envelope phosphatase 1 homolog)
- hsp-90 (Heat shock protein 90)
- vhp-1 (Tyrosine-protein phosphatase vhp-1;protein-tyrosine-phosphatase)
- pptr-1 (Serine/threonine-protein phosphatase 2A regulatory subunit pptr-1)
- ssup-72 (RNA polymerase II subunit A C-terminal domain phosphatase ssup-72)
- cdc-25.3 (M-phase inducer phosphatase cdc-25.3)
- ptp-3 (Tyrosine-protein phosphatase Lar-like;protein-tyrosine-phosphatase)
- tax-6 (Serine/threonine-protein phosphatase 2B catalytic subunit)
- clr-1 (Receptor-type tyrosine-protein phosphatase;protein-tyrosine-phosphatase)
- pptr-2 (Serine/threonine protein phosphatase 2A regulatory subunit)
- fcp-1 (RNA polymerase II subunit A C-terminal domain phosphatase)
- ZK757.2 (uncharacterized protein)
- C04F12.8 (Protein-tyrosine-phosphatase)
- fem-2 (Protein phosphatase fem-2)
- ppfr-1 (Serine/threonine-protein phosphatase 4 regulatory subunit 1)
- C24F3.2 (protein-tyrosine-phosphatase)
- oga-1 (protein O-GlcNAcase)
